increased histone H3-K36 trimethylation during vegetative growth
Schizosaccharomyces pombe, PomBase single-locus phenotype annotations

A cellular process phenotype observed in the vegetative growth phase of the life cycle in which trimethylation of lysine at position 36 of histone H3 is increased.

Identifier: FYPO:0006263
Synonyms: increased histone H3 K36 trimethylation during vegetative growth; increased histone H3K36me3 during vegetative growth; increased histone lysine H3 K36 trimethylation during vegetative growth
Parent terms: is a abnormal histone H3-K36 methylation during vegetative growth

Genes whose perturbation gives this phenotype (2):
- bub1 (protein kinase Bub1): bub1delta (deletion, Chromatin immunoprecipitation experiment) PMID:26804021
- sgo2 (shugoshin Sgo2): sgo2delta (deletion, Chromatin immunoprecipitation experiment) PMID:26804021
